Organism: Homo sapiens
Source: Harmonizome dataset COSMIC Cell Line Gene Mutation Profiles
Set type: cell line
Association: gene-cell line associations by mutation of gene in cell line
Measurement: gene mutation by data aggregation

Genes (2299):
A2ML1, AATF, ABCA13, ABCA3, ABCA4, ABCA7, ABCC12, ABCC8, ABCF2, ABHD1, ABHD10, ABHD13, ABI2, ABI3BP, ABTB1, ABTB3, ACACA, ACACB, ACADSB, ACHE, ACLY, ACO2, ACOT11, ACOT7, ACRBP,
ACSBG1, ACSS2, ACTB, ACTC1, ACTN1, ACTN2, ACTR3B, ACTR5, ACTRT1, ACVR2B, ADAM2, ADAM22, ADAMTS12, ADAMTSL4, ADARB1, ADARB2, ADCK1, ADCY8, ADD1, ADGB, ADGRB3, ADGRF4, ADGRG3, ADGRG4, ADGRL1,
ADGRL3, ADGRL4, ADGRV1, ADIPOR1, ADM, ADORA2B, ADRA2C, AEBP1, AFAP1, AFAP1L1, AFAP1L2, AFF4, AFG2B, AFP, AGAP1, AGBL2, AGFG1, AGPAT2, AGTR2, AGXT2, AHCYL2, AHDC1, AHNAK, AHNAK2, AHSA1,
AIF1, AIFM3, AIRE, AK5, AK9, AKAP11, AKAP13, AKAP3, AKAP7, AKAP9, AKR1A1, AKT2, ALAD, ALDOC, ALG10B, ALG12, ALK, ALMS1, ALOX12B, ALOX15, ALOX15B, ALPK1, ALPK3, ALS2, AMN1,
ANGPT4, ANGPTL7, ANK2, ANK3, ANKEF1, ANKHD1, ANKIB1, ANKMY1, ANKRD11, ANKRD13B, ANKRD18A, ANKRD26, ANKRD36C, ANKRD44, ANKRD55, ANKS1B, ANKS3, ANKZF1, AOAH, AOC3, AP1G2, AP2A1, AP5Z1, APAF1, APC,
APH1B, APOA5, APOBEC3C, APPL2, AQP4, ARAP1, ARC, ARFGAP3, ARFGEF3, ARG1, ARHGAP18, ARHGAP22, ARHGAP32, ARHGAP35, ARHGAP5, ARHGEF10, ARHGEF15, ARHGEF16, ARHGEF18, ARHGEF40, ARID1A, ARID1B, ARID4B, ARID5B, ARK2C,
ARL8B, ARMC6, ARPC2, ARPP21, ARSI, ARSJ, ASB7, ASCC3, ASPG, ASPM, ASXL2, ATAD5, ATF5, ATF7IP, ATG2A, ATG2B, ATG9A, ATMIN, ATN1, ATP10A, ATP11C, ATP13A3, ATP1A2, ATP1A3, ATP2A2,
ATP2A3, ATP2B1, ATP4A, ATP5F1D, ATP6AP1, ATP6V0A4, ATP6V0D2, ATP6V0E2, ATP6V1B1, ATP6V1H, ATP7B, ATP8B1, ATP9B, ATXN2L, ATXN3, ATXN7, ATXN7L1, AURKAIP1, AXIN1, AXL, B2M, B3GNT3, B4GALT6, BACE1, BAG5,
BAG6, BAIAP2, BAIAP2L2, BAX, BAZ1A, BAZ2A, BCAN, BCAR1, BCAS3, BCCIP, BCL11A, BCL7C, BCLAF1, BCOR, BCORL1, BET1L, BIRC6, BLZF1, BMP1, BMP2K, BMP8B, BMPR2, BMS1, BOD1L1, BPNT1,
BPTF, BRAF, BRD1, BRPF1, BRWD3, BSDC1, BSN, BSPRY, BST1, BTBD1, BTBD16, BTBD3, BTF3L4, BTN2A1, BTN3A1, C1QTNF1, C2CD2L, C2CD3, C2CD5, C3, C8A, CA3, CAB39L, CACNA1A, CACNA1D,
CACNA1G, CACNA1H, CACNA2D2, CACNG6, CAD, CADPS2, CALML5, CAMTA1, CAPN6, CAPN7, CAPRIN1, CARF, CARM1, CARMIL2, CARS1, CARS2, CASD1, CASK, CASP8, CASP8AP2, CASS4, CASZ1, CBS, CBX3, CBX8,
CC2D1A, CCAR2, CCBE1, CCDC13, CCDC141, CCDC150, CCDC180, CCDC39, CCDC40, CCDC60, CCDC63, CCDC8, CCDC88C, CCDC9, CCIN, CCKBR, CCN2, CCNC, CCNF, CCNG2, CCNT1, CCNY, CCNYL2, CCPG1, CCT2,
CCT6A, CCT8L2, CD160, CD300E, CD63, CD72, CD96, CDAN1, CDC25A, CDC25C, CDC42BPA, CDC45, CDH15, CDH8, CDH9, CDHR2, CDK11A, CDK11B, CDK13, CDK5R1, CDKL4, CDO1, CDON, CDRT4, CDS1,
CDT1, CEACAM5, CEACAM6, CEBPE, CECR2, CELSR1, CELSR2, CELSR3, CEMIP, CENPC, CENPE, CENPH, CENPM, CEP112, CEP120, CEP20, CEP250, CEP85L, CES1, CFAP144, CFAP263, CFAP43, CFAP46, CFAP65, CFHR1,
CFHR2, CHAF1A, CHAF1B, CHAMP1, CHD1, CHD2, CHD3, CHD4, CHD5, CHD6, CHD7, CHD9, CHDH, CHI3L2, CHID1, CHL1, CHRNA2, CHRNB3, CHRNE, CHST12, CHST3, CHST9, CHSY1, CIMAP1D, CIT,
CKAP5, CKMT2, CLASP2, CLC, CLCNKB, CLEC18B, CLEC4A, CLEC7A, CLIP2, CLPB, CLSPN, CLTC, CMTM1, CMYA5, CNGA4, CNGB3, CNN1, CNNM2, CNOT2, CNOT3, CNOT9, CNR2, CNTD1, CNTN3, CNTN4,
CNTNAP1, CNTNAP3, CNTNAP3B, CNTNAP5, CNTRL, COBLL1, COG6, COG7, COL10A1, COL11A1, COL11A2, COL16A1, COL23A1, COL24A1, COL27A1, COL2A1, COL3A1, COL5A1, COL5A3, COL6A2, COL7A1, COLEC10, COMMD7, COMP, COPS7A,
CORIN, CORO1C, CORO2A, COTL1, CP, CPAMD8, CPED1, CPNE1, CPNE7, CPPED1, CPSF3, CPT1A, CR1, CR2, CREB1, CREB3L3, CREB5, CREBBP, CREBZF, CRISPLD1, CRMP1, CROCC, CRTC1, CRX, CRYAA,
CRYBA4, CRYBG1, CRYBG3, CRYGA, CRYGC, CSMD1, CSMD2, CSMD3, CSNK1G3, CSPG4, CSRNP3, CSRP3, CST2, CTBP2, CTCF, CTSB, CTSC, CTSH, CTSW, CTTNBP2, CUBN, CUL1, CWC27, CXCL14, CXCR6,
CXXC1, CXXC4, CYB5R4, CYFIP2, CYLC1, CYLD, CYP27C1, CYP2C19, CYP4V2, CYP4X1, CYP4Z1, CYP51A1, CYP8B1, DAB2IP, DACT3, DAG1, DAGLA, DAGLB, DALRD3, DAPK1, DBF4, DCAF17, DCHS1, DCLK2, DCTN1,
DCTN2, DCTN3, DDB1, DDB2, DDHD2, DDR1, DDX12P, DDX17, DDX19B, DDX39A, DDX3X, DDX49, DDX50, DDX54, DDX60L, DEDD2, DENND1A, DENND1B, DENND4C, DENR, DHCR24, DHRS13, DHRS4L2, DHRS7B, DHX15,
DHX16, DHX30, DIAPH1, DIP2A, DIP2C, DIS3L2, DIXDC1, DLAT, DLX6, DMD, DMXL1, DNAH1, DNAH11, DNAH14, DNAH17, DNAH2, DNAH3, DNAH5, DNAH6, DNAI4, DNAJA1, DNAJC16, DNAJC30, DNAJC8, DNASE1,
DNASE1L3, DNM1, DNM2, DNTTIP1, DOCK5, DOCK8, DOK4, DOP1A, DOP1B, DPEP2, DPF3, DPH2, DPH5, DPP10, DPP3, DPP4, DPP8, DPP9, DPY19L2, DPYD, DPYSL2, DPYSL3, DRC1, DRC10, DRC2,
DRC3, DRC7, DRD2, DRG2, DSE, DSP, DST, DTD1, DTHD1, DTX3L, DUOX1, DUOX2, DUOXA1, DVL3, DYDC1, DYM, DYNC1I2, DYNLL2, DYSF, DZIP1, DZIP3, E2F1, E2F2, EAPP, EBF2,
ECM2, ECT2, EEF1A2, EEF1B2, EEF1D, EEF2, EFHD2, EFR3A, EGF, EGR1, EHBP1, EHD1, EHMT2, EIF2AK3, EIF3A, EIF3M, EIF4E3, EIF4EBP2, EIPR1, ELAPOR2, ELMO2, ELMOD1, ELN, ELOA2, ELOVL2,
ELP4, EME1, EML5, EML6, ENDOU, ENKUR, ENO3, ENOX2, ENTREP1, EP400, EPB41L1, EPB41L2, EPB41L4A, EPG5, EPHA1, EPHA3, EPHA6, EPHB4, EPN1, EPN3, EPPK1, EPSTI1, ERBB4, ERBIN, ERCC3,
ERCC6, ERG, ERGIC1, ERI1, ERI3, ERICH6, ERV3-1, ESPL1, ESRP1, ESYT2, ETS2, ETV1, EVI5L, EVPL, EXD3, EXOSC5, EXOSC9, EXTL3, EYS, F2RL2, F5, FAM117A, FAM117B, FAM133A, FAM135A,
FAM13A, FAM171B, FAM178B, FAM184B, FANCA, FARSB, FASTKD3, FASTKD5, FAT2, FAT3, FAT4, FBLN2, FBN1, FBN2, FBN3, FBXO30, FBXO34, FBXO38, FBXO41, FBXW7, FCRL5, FCSK, FER, FER1L6, FEZF1,
FGA, FGD4, FGD6, FGF17, FGF19, FGFR3, FGFRL1, FHOD3, FIBCD1, FIGNL1, FKBP10, FKBP3, FLCN, FLII, FLOT1, FLT1, FLT4, FMN2, FMNL1, FMNL3, FMR1NB, FN1, FNBP1, FNDC3B, FNIP1,
FOLH1, FOXB1, FOXD4, FOXF2, FOXG1, FOXP1, FOXP4, FRAS1, FREM2, FRG1, FRMD6, FRMPD4, FRY, FSIP2, FSTL5, FTSJ1, FURIN, FUT3, FYB1, FZD10, G2E3, GAA, GABRB2, GABRB3, GABRG1,
GAD1, GALNT10, GALNT11, GALNT16, GALNT17, GALNTL6, GAPVD1, GARS1, GART, GAS2L2, GASK1B, GATM, GBA2, GBF1, GCC1, GCDH, GCNT2, GDF11, GFOD1, GFRA2, GGCX, GIGYF1, GIN1, GIT2, GJC3,
GLDC, GLG1, GLI3, GLS2, GLYATL1, GLYR1, GMPPA, GMPR, GMPS, GNA13, GNAI2, GNAT1, GNB5, GNL3, GNMT, GOLGA2, GOLGA4, GOLGA6C, GOLGA7, GOLGA8F, GOLGA8H, GOLGB1, GOLPH3, GP5, GPBP1L1,
GPM6B, GPR142, GPR153, GPR156, GPR179, GPR31, GPR78, GPT, GRAMD1A, GREB1, GRIK5, GRIN3B, GRINA, GRK7, GRM1, GRM2, GRM4, GRM7, GRM8, GSAP, GSK3A, GSX2, GTF2F1, GTF2H1, GTF2I,
GTPBP3, GTSE1, GUCA1A, GUCY1A2, GUCY2D, GUF1, GYPA, GZMB, H1-3, H1-5, H2BC7, H4C2, H4C7, HAGH, HAND2, HAP1, HAPLN3, HAUS1, HAUS4, HBE1, HBP1, HCFC2, HCN4, HDAC4, HDAC9,
HEATR3, HEATR5A, HEATR5B, HECTD1, HECW1, HEPHL1, HERC1, HEXB, HEXD, HFM1, HGS, HHLA1, HIP1, HIPK1, HIVEP2, HK3, HLA-B, HLA-E, HMCN1, HMGCS2, HMGN1, HNF1A, HNRNPDL, HNRNPU, HOXC9,
HOXD8, HP1BP3, HR, HS3ST1, HSF1, HSP90AA1, HSPA12B, HSPA4L, HSPD1, HSPG2, HSPH1, HTR1D, HTR1F, HTRA3, HTT, HUNK, HYDIN, ICE2, ICMT, ICOSLG, IFI44L, IFIT2, IFNA10, IFRD2, IFT122,
IFT140, IFT172, IFT52, IFT70B, IGFBP4, IGSF10, IGSF23, IGSF3, IHH, IL11RA, IL12RB2, IL16, IL18, IL18R1, IL3, IL6R, IMPA2, IMPDH1, INA, INHBB, INO80, INPP4B, INPP5A, INPP5D, INTS11,
INTS12, INTS3, INTS6L, INTS9, IPO11, IPO7, IRF2, IRF2BPL, IRGC, IRGQ, IRX1, IRX6, ISL1, ISM2, ITGA10, ITGA2, ITGA4, ITGB4, ITGB5, ITGB8, ITGBL1, ITIH1, ITIH2, ITIH5, ITPR1,
ITPR3, ITSN1, JADE2, JAG1, JAK1, JAKMIP1, JAM2, JARID2, JPH2, JPH3, JRKL, KANK1, KARS1, KAZN, KBTBD7, KCMF1, KCNA3, KCNA6, KCNC2, KCNC4, KCND3, KCNE4, KCNH3, KCNJ6, KCNK13,
KCNK16, KCNQ2, KCNQ3, KCNV1, KCNV2, KCTD1, KCTD10, KCTD11, KCTD3, KCTD7, KCTD9, KDM1B, KDM2B, KDM3B, KDM4B, KDM5A, KDM5B, KDM6B, KHSRP, KIAA0232, KIAA0586, KIAA1549, KIAA1671, KIAA1755, KIAA2013,
KIF11, KIF13A, KIF14, KIF18B, KIF1B, KIF1C, KIF21B, KIF22, KIF23, KIF24, KIF26A, KIF26B, KIF2C, KIF3B, KIF5B, KIFC2, KIRREL2, KLC4, KLF7, KLHDC7B, KLHL12, KLHL13, KLHL14, KLHL27, KLHL42,
KMT2C, KMT2D, KMT2E, KNL1, KNTC1, KPNB1, KRABD2, KRABD3, KRAS, KRCC1, KRT13, KRT17P1, KRT2, KRT6B, KRT6C, KRT7, KRT74, KRT83, KRT84, KYAT3, L1CAM, LAG3, LAIR2, LAMA1, LAMA3,
LAMA4, LAMC1, LAMC2, LAMP1, LARGE1, LARP4B, LARP7, LASP1, LCAT, LCE2A, LCN10, LCT, LDLRAD3, LDLRAP1, LENG8, LGALS2, LGALS3BP, LGI3, LHCGR, LIAS, LIF, LIMCH1, LIMD1, LIMK1, LIPG,
LMAN1L, LMBRD1, LMNA, LMO7, LMTK2, LMX1B, LONRF1, LOXHD1, LPIN2, LRBA, LRGUK, LRIG3, LRIT3, LRP1, LRP12, LRP1B, LRP2BP, LRP5L, LRP6, LRPPRC, LRRC14, LRRC30, LRRC4B, LRRC71, LRRC8A,
LRRC8E, LRRCC1, LRRFIP1, LRRK1, LRRTM1, LSS, LTBP2, LTBP3, LTBP4, LTBR, LTN1, LYPLA2, LZTR1, MACC1, MACF1, MADD, MAG, MAGED2, MAK, MALT1, MAML1, MAML3, MAMSTR, MAN1B1, MAN2A1,
MAP1B, MAP1LC3A, MAP2, MAP2K5, MAP2K7, MAP3K11, MAP3K13, MAP3K15, MAP3K21, MAP3K7, MAP4K4, MAP7D1, MAPK13, MAPK8IP2, MAPK8IP3, MARF1, MARS2, MAST1, MAST2, MAT2B, MATN4, MATR3, MBD2, MBNL1, MC3R,
MCF2, MCM6, MCM9, MCTP1, MCUR1, MDGA2, MDN1, MED13L, MED26, MED31, MEGF8, MELTF, MEP1B, MEPCE, METTL15, METTL18, METTL6, MFGE8, MFRP, MGAM, MIA2, MICA, MICAL3, MIER3, MIR3654,
MIS18A, MITD1, MKI67, MKRN2, MKRN3, MLKL, MLXIP, MMEL1, MMP10, MMP20, MOG, MON1A, MPHOSPH6, MPP2, MPPED2, MR1, MRC2, MRGPRX4, MRM3, MROH2A, MROH2B, MRPL22, MRPL47, MRPS17, MRTFA,
MS4A10, MSH3, MSL3, MSLNL, MSRB2, MSRB3, MTCL1, MTERF2, MTFR1, MTHFR, MTIF3, MTOR, MTR, MUC12, MUC16, MUC19, MUC2, MUC4, MUC5AC, MUC5B, MUC6, MUCL3, MX2, MYBBP1A, MYBPC3,
MYF5, MYH1, MYH11, MYH14, MYH2, MYH4, MYH6, MYL4, MYLK, MYO15A, MYO18A, MYO1B, MYO1E, MYO1G, MYO5A, MYO5B, MYO7A, MYO7B, MYO9A, MYO9B, MYOF, MYPN, MYT1L, NAA10, NAA15,
NAA16, NACA, NANOS2, NANOS3, NAP1L6P, NAPEPLD, NARF, NAV2, NAV3, NBEAL1, NBEAL2, NBN, NCALD, NCAPD2, NCAPD3, NCAPH, NCKAP1, NCR3LG1, NDUFB9, NEB, NEBL, NECTIN2, NECTIN4, NEFH, NEGR1,
NEIL1, NEK11, NEK5, NEK9, NELFB, NES, NET1, NF1, NFASC, NFAT5, NFE2L1, NFIA, NFIB, NGFR, NHLRC1, NIPA2, NIPBL, NLRC5, NLRP11, NLRP13, NLRP14, NLRP5, NME9, NOC2L, NOD1,
NOL6, NOM1, NOP2, NOS1AP, NOS2, NOS3, NOSIP, NOTCH1, NOTCH2NLA, NPAS4, NPEPL1, NPHS1, NPTN, NPY4R, NR1D2, NR1H2, NR2C2, NR2F1, NR4A2, NR5A2, NRG1, NRIP1, NRIP3, NRP2, NRROS,
NRSN2, NSD2, NSF, NSMCE1, NSMF, NT5DC2, NTHL1, NTN4, NTPCR, NUCLEOLIN, NUFIP2, NUP205, NUP210, NUP214, NUP35, NUTM2A, NUTM2D, NXPH4, NYNRIN, OAS3, OASL, OAT, OBSCN, OC90, ODAD3,
OGFRL1, OGT, OIT3, OPA1, OPHN1, OR10H2, OR10Z1, OR11H4, OR11L1, OR13C3, OR13C4, OR1F1, OR2A14, OR2A2, OR2AG1, OR2K2, OR2T10, OR2T35, OR4C46, OR4K5, OR4M1, OR51I1, OR52A4P, OR56B4, OR5D14,
OR5D16, OR5H1, OR5I1, OR5V1, OR6C2, OR6C70, OR6C75, OR8U3, OSBPL1A, OSGEP, OSMR, OTOF, OTOG, OTOP2, OTUD5, OTUD7B, P3H3, PABPC1L, PABPC3, PABPC5, PADI4, PAICS, PAK1, PAK4, PAN2,
PANK4, PAPPA2, PAPSS1, PAPSS2, PAQR8, PARD3, PARD3B, PARL, PARM1, PARP14, PARP8, PARP9, PARVG, PAX4, PAXIP1, PC, PCCA, PCDH10, PCDH17, PCDH19, PCDH20, PCDH9, PCDHA13, PCDHA2, PCDHA5,
PCDHA6, PCDHB10, PCDHB12, PCDHB13, PCDHB14, PCDHB5, PCDHG@, PCDHGA12, PCDHGA2, PCDHGB2, PCDHGB3, PCDHGB6, PCDHGC5, PCK2, PCLO, PCMT1, PCNX1, PCSK5, PDCD10, PDCD11, PDCD4, PDE3B, PDE4B, PDE4DIP, PDE6A,
PDE6C, PDIA6, PDLIM5, PDP1, PDPR, PDS5A, PDS5B, PDXDC1, PELI3, PES1, PFKL, PGBD4, PGBD5, PGM2L1, PGM5, PGS1, PHACTR1, PHB1, PHETA2, PHF2, PHGDH, PHKA1, PHRF1, PIEZO2, PIF1,
PIGB, PIGU, PIK3CB, PIK3R2, PINX1, PIP4K2B, PITPNC1, PITPNM1, PIWIL2, PKD1, PKD1L1, PKDREJ, PKHD1L1, PKN1, PKP2, PKP4, PLA2G2E, PLA2G4D, PLA2G4E, PLA2G7, PLA2R1, PLAAT5, PLAT, PLCB1, PLCB2,
PLCG1, PLD2, PLD5, PLEKHA5, PLEKHA6, PLEKHD1, PLEKHG4, PLEKHG6, PLEKHH1, PLEKHH3, PLEKHM1, PLEKHM2, PLEKHO2, PLG, PLK2, PLOD1, PLXDC2, PLXNA4, PLXNB1, PLXNB2, PLXNC1, PLXND1, PMS1, PMVK, PNLIPRP1,
PNPLA6, PNPLA8, POFUT3, POGK, POLA2, POLH, POLI, POLK, POLQ, POLR1C, POLR3A, POLR3C, POM121L2, PON1, POP1, POR, POTEA, POU2F1, PPFIA1, PPIL2, PPL, PPM1F, PPM1M, PPOX, PPP1R14B,
PPP1R26, PPP1R3A, PPP1R3C, PPP2R5A, PPP2R5B, PPP2R5C, PPP6R3, PPRC1, PRAG1, PRCC, PRDM10, PRDM14, PRDM15, PRDM16, PRDM2, PREX2, PRG4, PRICKLE1, PRICKLE2, PRKAG1, PRKAG2, PRKCG, PRKCSH, PRKCZ, PRKG1,
PRKN, PRKRA, PROK1, PROM2, PRP4K, PRPF3, PRPF38B, PRPF39, PRPF6, PRR11, PRR14L, PRR16, PRR22, PRRC1, PRRC2B, PRRC2C, PRRG1, PRUNE2, PSAT1, PSD, PSD4, PSMF1, PSTPIP1, PTAR1, PTCH1,
PTGIS, PTPDC1, PTPN13, PTPN23, PTPN3, PTPN4, PTPN5, PTPN6, PTPN7, PTPRB, PTPRG, PTPRS, PTPRU, PUS7, PWP1, PXDN, PXK, PYGO2, QKI, QRICH2, R3HDM1, RAB11FIP1, RAB20, RAB23, RAB33B,
RAB34, RACK1, RAD17, RAE1, RAF1, RAI1, RALBP1, RALGPS1, RAPGEF2, RAPH1, RASA3, RASAL2, RASGEF1A, RASGRP2, RASSF6, RBBP7, RBBP9, RBFOX1, RBM14, RBM28, RBM4B, RBMS3, RBMX, RBPJ, RC3H2,
RCBTB1, RCOR2, RCOR3, RCSD1, RDH12, RDH14, RECQL4, REEP4, RELN, RETSAT, RFX1, RGS20, RGS22, RGS3, RGS9, RHBDF1, RHBDF2, RHBG, RHCG, RHPN2, RIMS2, RING1, RIOX2, RIPK2, RIPK3,
RIPK4, RIPOR1, RIPOR2, RMDN3, RMND5B, RNASEL, RND1, RNF125, RNF126, RNF146, RNF20, RNF213, RNF215, RNF220, RNF25, RNF32, RNF40, ROBO4, ROCK2, ROPN1L, ROS1, RP1L1, RP9, RPGR, RPL10,
RPL22, RPL3, RPL31, RPL32, RPRD2, RPS26, RPTOR, RRAS, RSPH10B2, RSPH6A, RTN4R, RUBCN, RUFY4, RYR1, RYR2, RYR3, S100A5, S100PBP, SACK1E, SALL4, SAMD9L, SART1, SASH1, SATB1, SBF1,
SBNO1, SCAP, SCAPER, SCEL, SCFD2, SCIN, SCN1A, SCN2A, SCN9A, SCRN1, SCRN2, SDF2L1, SDHA, SDK1, SDR9C7, SEC14L1, SECISBP2, SEMA3B, SEMA4B, SEMA4C, SEMA4D, SEMA4F, SEMA6A, SEPTIN10, SEPTIN4,
SERPINB4, SERPINH1, SERPINI1, SERPINI2, SESTD1, SETBP1, SETD1B, SEZ6L, SF3B1, SFMBT1, SFMBT2, SFRP2, SGIP1, SGK3, SGMS1, SGSM1, SH3BP4, SH3BP5, SH3BP5L, SHANK2, SHCBP1L, SHF, SHISA2, SHISAL1, SHKBP1,
SHLD2, SHPRH, SHROOM3, SHROOM4, SI, SIGLEC10, SIGLEC11, SIGLEC12, SIGLEC6, SIK2, SIK3, SIN3A, SIPA1L2, SIRT3, SIX1, SIX3, SKI, SKIC2, SLC10A2, SLC12A1, SLC12A5, SLC12A8, SLC12A9, SLC13A1, SLC15A1,
SLC15A2, SLC16A12, SLC16A13, SLC17A2, SLC17A6, SLC18A3, SLC22A11, SLC22A15, SLC24A3, SLC24A4, SLC25A11, SLC25A30, SLC25A37, SLC25A45, SLC25A47, SLC26A11, SLC26A8, SLC26A9, SLC27A4, SLC2A3, SLC2A6, SLC30A5, SLC30A6, SLC31A1, SLC35A3,
SLC35E1, SLC38A12, SLC38A8, SLC3A1, SLC43A3, SLC46A2, SLC4A1, SLC4A10, SLC4A11, SLC4A1AP, SLC4A3, SLC4A5, SLC4A7, SLC5A1, SLC66A2, SLC71A1, SLC75A1, SLC7A13, SLC7A8, SLC9A1, SLC9B1, SLC9D1, SLCO1A2, SLCO3A1, SLFN5,
SLFNL1, SLIT1, SLIT2, SLITRK1, SLITRK5, SMAD2, SMARCA4, SMARCD1, SMARCD3, SMC3, SMC5, SMG5, SMO, SMPD2, SMPD3, SMYD2, SNRK, SNRNP200, SNRNP25, SNRNP40, SNTG1, SNX29, SNX8, SOAT2, SOCS5,
SOHLH2, SON, SORBS3, SORCS1, SORCS2, SOS1, SOS2, SOX6, SP140, SP2, SP3, SPAG1, SPATA31D1, SPATA31D4, SPDYE1, SPDYE3, SPEG, SPEN, SPESP1, SPICE1, SPINK4, SPINT2, SPNS3, SPOCK3, SPRR1A,
SPRR2G, SPTBN1, SPTBN2, SPTBN5, SRF, SRFBP1, SRGAP3, SRPK1, SRPRA, SRRM1, SRRT, SSBP3, SSC5D, SSH1, SSH3, ST6GALNAC2, ST7, STAB2, STAR, STARD5, STARD6, STAT5B, STEAP1B, STIP1, STK36,
STK39, STK40, STON2, STOX1, STOX2, STRA8, STRC, STRIP1, STRIP2, STRN4, STXBP2, STXBP5, STXBP6, STYX, SUCLA2, SUGP1, SUPT5H, SUPT6H, SV2C, SVIL, SVOPL, SYCP1, SYNE1, SYNJ2, SYNPO2L,
SYT10, SYT7, SYTL2, TACC3, TAF1L, TAF4B, TAF7L, TAP1, TAPBP, TAS2R46, TASOR, TATDN2, TAX1BP1, TBC1D13, TBC1D24, TBC1D5, TBC1D9, TBCK, TBL3, TBXAS1, TCERG1, TCERG1L, TCF25, TCTN3, TDRD6,
TEAD4, TECR, TECTA, TENM2, TENM4, TENT2, TESK2, TET3, TEX10, TFAP2D, TFIP11, TGIF1, TGIF2LY, TGM4, THAP11, THBS3, THBS4, THRAP3, THSD4, THUMPD3, TIAM1, TICAM1, TIMD4, TIMM17A, TJP1,
TJP3, TLCD2, TLCD4, TLE3, TLL2, TLN2, TLR3, TLX2, TMC1, TMC2, TMC3, TMC4, TMC5, TMC6, TMC8, TMCC2, TMEM115, TMEM116, TMEM132C, TMEM17, TMEM184B, TMEM190, TMEM255A, TMEM255B, TMIE,
TMOD3, TMPRSS6, TMTC1, TMX3, TMX4, TNC, TNFAIP3, TNFRSF8, TNIK, TNKS, TNPO1, TNR, TNRC18, TNS1, TNS2, TNXB, TOB2, TOM1, TOMM34, TONSL, TOP2B, TOR1AIP1, TOX4, TPM4, TPO,
TPP1, TPR, TPRX1, TPSB2, TPTE2, TPX2, TRAPPC6B, TRAPPC8, TREM2, TRIM14, TRIM16, TRIM24, TRIM39, TRIM46, TRIM55, TRIM71, TRIM8, TRIO, TRIOBP, TRIP12, TRIP13, TRIP6, TRMT44, TRMU, TRO,
TRPM2, TRPM3, TRPM8, TRPV3, TRPV4, TRPV6, TSC1, TSC22D2, TSEN54, TSHR, TSHZ1, TSKU, TSLIG3C, TSPAN8, TSSK1B, TTC12, TTC21A, TTC23, TTC28, TTC3, TTC34, TTC4, TTC5, TTF1, TTK,
TTLL12, TTLL8, TTN, TTYH1, TTYH3, TULP2, TULP4, TUT7, TXLNA, TYW1, U2SURP, UBA6, UBE2D1, UBE2M, UBE3B, UBE4B, UBN1, UBQLN2, UBR5, UGT1A6, UGT3A1, ULK1, UNC13C, UNC5C, UNC5CL,
UNC79, UPF3A, URB2, URGCP, UROC1, UROS, USF2, USH2A, USP14, USP26, USP34, USP35, USP38, USP48, USP49, USP50, USP53, USP6, USP9X, USP9Y, UTP23, UTP4, UTRN, UTY, VAC14,
VANGL2, VARS2, VCAN, VDAC2, VEZF1, VILL, VIT, VLDLR, VMP1, VPS26B, VPS29, VPS50, VSNL1, VWDE, WARS1, WASF3, WASHC4, WBP1L, WDFY3, WDR13, WDR17, WDR25, WDR33, WDR45B, WDR5,
WDR55, WDR6, WDR62, WDR64, WDR72, WDR74, WDR81, WDR86, WDTC1, WFDC5, WFS1, WHR1, WIPF3, WIZ, WNK1, WNK4, WNT5A, WSCD2, XKR7, XPO7, XPOT, XPR1, XRCC5, XYLB, XYLT1,
XYLT2, YLPM1, YY1AP1, ZBTB11, ZBTB38, ZBTB39, ZBTB41, ZBTB45, ZBTB5, ZBTB7B, ZBTB7C, ZC3H12A, ZC3H13, ZC3H6, ZC3H7A, ZCCHC12, ZCCHC13, ZCCHC2, ZCCHC8, ZDHHC11, ZDHHC8, ZFHX2, ZFHX3, ZFHX4, ZFPM1,
ZFYVE16, ZFYVE26, ZIM3, ZKSCAN1, ZMIZ1, ZMIZ2, ZMYM1, ZMYM4, ZNF142, ZNF180, ZNF195, ZNF205, ZNF23, ZNF232, ZNF233, ZNF280A, ZNF280D, ZNF292, ZNF3, ZNF32, ZNF324, ZNF324B, ZNF331, ZNF345, ZNF365,
ZNF384, ZNF407, ZNF426, ZNF429, ZNF438, ZNF451, ZNF462, ZNF48, ZNF484, ZNF491, ZNF507, ZNF536, ZNF555, ZNF568, ZNF585B, ZNF605, ZNF606, ZNF616, ZNF618, ZNF626, ZNF629, ZNF638, ZNF644, ZNF662, ZNF668,
ZNF682, ZNF683, ZNF704, ZNF716, ZNF747, ZNF77, ZNF781, ZNF790, ZNF800, ZNF804B, ZNF814, ZNF816, ZNF830, ZNF831, ZNF839, ZNF862, ZNF875, ZNF92, ZNRF4, ZRANB1, ZRANB3, ZSCAN20, ZWILCH, ZZEF1

Gene list: LOVO
A immortal human colon-derived cell line cell that has the characteristics: CEA-producing colon adenocarcinoma. Back up culture of ECA2739. Cell growth is slow. (Cell Line Ontology, CLO_0050632)
